# TBX4 (T-box transcription factor 4)

Organism: Homo sapiens
Source: ChEA3 tissue library, colon
Content: genes co-expressed with the factor in samples of this tissue

Co-expressed genes (300):
MCF2L2, SLC1A6, MORN3, ZNF445, KCNA7, ZAN, SRD5A1, RILPL1, CD300LD, PGBD4, ZNF716, TMEM78, YWHAQP5, CLLU1, SAG, ZNF419, ZYG11A, PCDHA4, KCNH5, CIMIP5, TRPM8, C2orf81, KRTAP9-6, PCDH15, FBXO48,
CLN5, RBM22P2, UNC45B, CTCFL, TTC7B, CRX, ZNF713, RCN2, TCAF2, HNRNPA1P54, CACNA1A, KAT7, ZFP42, CHRNB4, ZNF667, SCD5, GLB1L3, TTC34, MYLK3, PLEKHD1, CSMD3, TOGARAM2, CFAP74, CTD-2206N4.4, DRC7,
ADAMTS16, GPR137C, CFAP251, ZNF26, SLC35E3, CTSLP2, FAM228B, CCDC122, TCF23, ZKSCAN3, PNLIPRP1, NOS2P3, CYB5R5, CDK4P1, KLRD1, SHISA9, UNC13C, KIR3DX1, TNFRSF9, RP11-536C10.26, SLC29A4, ADGRD2, C12orf60, POTEC, CYP1A2,
AP003068.18, CCDC144A, LINC02898, FBXO15, TMEM192, SCLY, CASP14, MGAT4C, LCLAT1, SLC4A8, SSTR2, TRIM73, CFAP107, GALR1, ZNF382, GRM6, TRIM72, L2HGDH, ST8SIA5, HTN1, ZSCAN30, TMEM213, KIN, ZNF99, NANOG,
SPTLC3, CFAP221, MTO1, NPFFR1, CRPPA, RP11-624J6.2, ACBD7, ZNF826P, KCNG4, CALN1, PDZD7, TET1P1, SEC14L6, RP11-307A17.2, CCDC169, PKD1L2, ZNF793, TMPRSS11F, SYT12, OLA1P3, CACNG8, LCMT2, LYRM4, TMPRSS11B, ADAM32,
CCL16, LDHAL6CP, MTRFR, AGBL1, DENND2C, INTU, RAD51D, TMC2, ZC3H11D, ZNF493, EPPIN, PPP5D1P, ZNF225, MTCO3P21, CFAP69, BTBD7P1, EML6, HRH4, AP002962.1, CNDP1, SFXN2, OPRM1, STK31, PSPN, USP8,
RP11-111M22.2, SLC36A3, RP5-1000K24.2, WDR31, OR4A49P, RP11-484L7.2, CYP4F8, PARP15, XRCC2, CRB1, C2orf92, ZNF780A, CACNB4, BNIP3P37, FAR2P1, OLAH, FGF13, RBM28, CEACAM22P, ZNF843, TRMT9B, PINLYP, KIF6, AC009060.1, HTRA4,
C2CD3, EFCAB6, FAM221A, GRIK2, ORC6, AC008072.1, MAS1, ANKRD18B, AP4S1, RPS6KA5, ANKRD20A8P, SLC4A5, ZNF37BP, ZBTB8B, ZNF527, RP11-526D8.7, RP11-597G23.1, KCNB1, RP11-58E21.1, ANKRD30A, LRRD1, CSPG4P12, TBC1D7, PPIAL4G, ERVW-1,
ETFBKMT, AS3MT, CREG2, CEP89, SLC16A10, DNAL1, ZDHHC15, C8orf34, ZNF626, ZNF562, PCDHB16, IZUMO1, KYNU, RP11-583F2.1, RP11-444E17.6, TEX35, AP006285.1, AP006285.2, PLA2G2C, FRRS1L, FAM151B, SLITRK5, TCTN1, P2RX5-TAX1BP3, SLC7A14,
ARHGAP22, GRM7, A2ML1, STKLD1, FAM9C, SLC19A4P, ORAI2, KCNJ14, ADCY2, RP11-586D19.1, KIAA2012, PLEKHA1, ZNHIT3, GUSBP5, NXNL2, SCRG1, MLANA, ZNF891, TRUB2, SNTG1, GTF2IP7, GYG2P1, VWA5B1, USH2A, ZNF726,
ASB3, ATP5F1AP10, TPTE, PDE12, OPA3, FAM227A, GPALPP1, RP1-34L19.1, ACOXL, GNRHR2, DRC8, PUS7L, WTIP, PCDHA9, CTD-2062F14.2, ZNF850, ANKUB1, RP1-217P22.2, ANGPT4, ZNF557, CATSPERG, PNPLA1, RP11-809N15.3, BSND, CACNA1S,
TSPAN10, TPH2, PSMD9, GVQW1, AACS, TMEM68, RP11-169L17.3, TRAPPC3L, MAGI2, DNMT3A, SLC36A2, KARS1P3, CCNB3P1, NEK5, SLC9A4, PGBD2, WDPCP, PIWIL3, ARHGAP28, NWD1, CCDC125, ZNF480, ATP8B3, CFAP299, AC110926.4
